Gene list: HHIP
Species: Homo sapiens
Database: Harmonizome dataset Pathway Commons Protein-Protein Interactions
Description: hedgehog interacting protein. This gene encodes a member of the hedgehog-interacting protein (HHIP) family. The hedgehog (HH) proteins are evolutionarily conserved protein, which are important morphogens for a wide range of developmental processes, including anteroposterior patterns of limbs and regulation of left-right asymmetry in embryonic development. Multiple cell-surface receptors are responsible for transducing and/or regulating HH signals. The HHIP encoded by this gene is a highly conserved, vertebrate-specific inhibitor of HH signaling. It interacts with all three HH family members, SHH, IHH and DHH. Two single nucleotide polymorphisms (SNPs) near this gene are significantly associated with risk of chronic obstructive pulmonary disease (COPD). A single nucleotide polymorphism in this gene is also strongly associated with human height.[provided by RefSeq, Feb 2011] (NCBI Entrez Gene Database, 64399)
Link: http://www.ncbi.nlm.nih.gov/gene/64399
Set type: interacting protein
Association: protein-protein associations from low-throughput or high-throughput protein-protein interaction data
Measurement: association by data aggregation

Genes (126):
DNAJB11, WDR36, ZFR, GEMIN4, SMN2, HDAC11, DICER1, NOP2, SON, SNW1, PNN, ETV5, YLPM1, DNAJA1, TTC27, ATP2A3, SYNE2, SF3A1, ADNP, STAG1, H1-10, PES1, SLC25A42, RBM22, RBM28,
RRP12, AKAP8, UBR5, ZMYM2, GCN1, NDUFA10, IGF2BP3, ATAD2, SHH, RBM34, UTP14A, NUP98, AIFM1, ERLIN2, GCFC2, PAXBP1, H3C2, AKAP8L, DDX20, SMC3, RIF1, SUGT1, CEBPZ, PDCD11, XAB2,
BAG2, IKZF1, MSH6, ACIN1, SMC1A, RB1, THRAP3, MLF2, PML, WRNIP1, ATG2B, BCLAF1, POLR2B, UTP18, CPT1A, WDR74, BDH1, DNAJB2, SRRM2, RCN2, GEMIN2, HUWE1, RBM14, AGPS, CCT3,
UTP4, PHIP, NOP56, YBX3, DKC1, BAZ1B, TTF2, PRPF6, PPP6R3, EBNA1BP2, CLPB, CCT4, DNAJA3, RCN1, RBM12B-AS1, YBX2, PRKDC, DNAJA2, MCCC2, DNTTIP2, UTP6, RUNX1, DDX27, CAD, HSD17B12,
HJURP, MDN1, MYCBP2, WDR33, MAIP1, RCOR2, IHH, DHH, KDM1A, SF3B2, IK, OBI1, POLR2A, CALU, SMC4, DNAJB6, NUP85, NUP93, NUP153, ZNF326, TFIP11, PPP6R1, PPAN, HEATR1, NUP133,
SEC16A
